CHODL (Homo sapiens): relations recorded in MSigDB transcription factor motif sets

CHODL has its expression controlled by FOXM1; HOXA9; IL10; LEF1; MEIS1; NF1; PAX2; TGIF1.